Organism: Homo sapiens
Source: Orphanet rare diseases and associated genes

Associated genes (1):
- EDEM3 (ER degradation enhancing alpha-mannosidase like protein 3): disease-causing germline mutation(s), PMID:34143952

Disease: EDEM3-CDG
Identifier: ORPHA:695783
Parent terms: is a Disorder of protein N-glycosylation; is a Rare syndromic intellectual disability without multiple congenital anomalies/dysmorphic syndrome
